Phenotype: resistance to chemicals: increased (coniferyl aldehyde)
Species: Saccharomyces cerevisiae S288C
Database: Saccharomyces Genome Database phenotype annotations
Parent terms: is a resistance to chemicals: increased

Genes whose perturbation gives this phenotype (1):
- PDR1 (drug-responsive transcription factor PDR1): reduction of function, classical genetics PMID:41105141
